Disease: Abnormality of the knee
Species: Homo sapiens
Database: DisGeNET, all sources
UMLS: C4025676
Class: Anatomical Abnormality

Score 0.1 to 0.3 (10):
KIF1A, COL9A1, HPGD, LAMB2, SCN9A, COLQ, CCN6, ARL6IP1, RETREG1, WNK1
